GO term: proline-rich region binding
Species: Gallus gallus
Database: Gene Ontology annotations
Description: Binding to a proline-rich region, i.e. a region that contains a high proportion of proline residues, in a protein.
Identifier: GO:0070064
Parent terms: is a protein binding
Aspect: molecular function
Evidence codes: IBA biological aspect of ancestor; IEA electronic annotation

Genes annotated directly (1):
- GAREM1 (GRB2 associated regulator of MAPK1 subtype 1): enables, IBA; IEA

Genes annotated directly: enables, IEA (11):
NEDD4, CYLD, ABL1, YAP1, TCERG1, APBB1, WBP4, BAIAP2, BAIAP2L1, ITSN1, GIGYF2
